Disease: gestational trophoblastic neoplasm
Species: Xenopus laevis
Database: Alliance of Genome Resources disease annotations
Description: A group of diseases arising from pregnancy that are commonly associated with hyperplasia of trophoblasts (TROPHOBLAST) and markedly elevated human CHORIONIC GONADOTROPIN. They include HYDATIDIFORM MOLE, invasive mole (HYDATIDIFORM MOLE, INVASIVE), placental-site trophoblastic tumor (TROPHOBLASTIC TUMOR, PLACENTAL SITE), and CHORIOCARCINOMA. These neoplasms have varying propensities for invasion and spread.
Identifier: DOID:3590
Synonyms: gestational trophoblastic disease; gestational trophoblastic diseases; gestational trophoblastic neoplasia; gestational trophoblastic neoplasms
Parent terms: is a endometrial cancer; is a trophoblastic neoplasm
Evidence codes: IEA electronic annotation

Associated genes (9):
- cga.L (glycoprotein hormones, alpha polypeptide L homeolog): marker via orthology, IEA based on CGA (Hsa)
- cga.S (glycoprotein hormones, alpha polypeptide S homeolog): marker via orthology, IEA based on CGA (Hsa)
- eftud2.L (elongation factor Tu GTP binding domain containing 2 L homeolog): marker via orthology, IEA based on EFTUD2 (Hsa)
- eftud2.S (elongation factor Tu GTP binding domain containing 2 S homeolog): marker via orthology, IEA based on EFTUD2 (Hsa)
- mei1.L (meiotic double-stranded break formation protein 1 L homeolog): implicated via orthology, IEA based on MEI1 (Hsa)
- mlh1.S (mutL homolog 1 S homeolog): implicated via orthology, IEA based on MLH1 (Hsa)
- mmp2.S (matrix metallopeptidase 2 S homeolog): marker via orthology, IEA based on MMP2 (Hsa)
- msh2.L (mutS homolog 2 L homeolog): marker via orthology, IEA based on MSH2 (Hsa)
- pdgfrb.S (platelet-derived growth factor receptor, beta polypeptide S homeolog): marker via orthology, IEA based on PDGFRB (Hsa)
